Organism: Homo sapiens
Source: Probes & Drugs

Targets (6):
- GABRA1 (gamma-aminobutyric acid type A receptor subunit alpha1): cellular pActivity 9.1
- GABRA2 (gamma-aminobutyric acid type A receptor subunit alpha2): partial agonist; biochemical pActivity 9.15
- GABRA3 (gamma-aminobutyric acid type A receptor subunit alpha3): partial agonist; biochemical pActivity 9.15
- GABRA5 (gamma-aminobutyric acid type A receptor subunit alpha5): partial agonist; biochemical pActivity 8.64
- GABRB3 (gamma-aminobutyric acid type A receptor subunit beta3): cellular pActivity 9.1
- GABRG2 (gamma-aminobutyric acid type A receptor subunit gamma2): cellular pActivity 9.1

Compound: L-838,417
